# fidarestat

Organism: Homo sapiens
Source: Harmonizome dataset CTD Gene-Chemical Interactions
Set type: chemical
Association: gene-chemical associations by manual literature curation
Measurement: association by literature curation

Genes (13):
- AKR1B1 (aldo-keto reductase family 1 member B)
- AKR1B10 (aldo-keto reductase family 1 member B10)
- CCL2 (C-C motif chemokine ligand 2)
- IL13 (interleukin 13)
- IL1B (interleukin 1 beta)
- IL6 (interleukin 6)
- JAK1 (Janus kinase 1)
- MAPK1 (mitogen-activated protein kinase 1)
- MAPK3 (mitogen-activated protein kinase 3)
- MUC5AC (mucin 5AC, oligomeric mucus/gel-forming)
- SPDEF (SAM pointed domain containing ETS transcription factor)
- STAT6 (signal transducer and activator of transcription 6)
- TNF (tumor necrosis factor)

Link: http://ctdbase.org/detail.go?type=chem&acc=C077139
